Organism: Arabidopsis thaliana
Source: AGRIS AtRegNet

Confirmed direct targets, PMID 25533953 (1):
MYB63

Transcription factor: GBF4 (AT1G03970)
